Compounds and their targets, Probes & Drugs
Organism: Homo sapiens
Each line gives the genes, then the name.

LMNA (biochemical pActivity 4.95); HPGD (biochemical pActivity 5.15); HTT (biochemical pActivity 6.25) -> ML140 Analog
LMNA (biochemical pActivity 4.95); HSD17B10 (biochemical pActivity 7.5) -> PD228712
LMNA (biochemical pActivity 4.95); HTT (biochemical pActivity 4.55); RORC (biochemical pActivity 4.55) -> Menadiol
LMNA (biochemical pActivity 4.95); KMT2A (biochemical pActivity 4.4); TP53 (biochemical pActivity 6.48) -> WAY-627507
LMNA (biochemical pActivity 4.95); MAPT (biochemical pActivity 4.4) -> PD230049
LMNA (biochemical pActivity 4.95); MAPT (biochemical pActivity 4.6); TGR (biochemical pActivity 6.55) -> PD228733
LMNA (biochemical pActivity 4.95); MAPT (biochemical pActivity 4.8); UBE2N (biochemical pActivity 4.7) -> PD229641
LMNA (biochemical pActivity 4.95); MAPT (biochemical pActivity 5.0); TP53 (biochemical pActivity 4.8) -> PD229014
LMNA (biochemical pActivity 4.95); REP (biochemical pActivity 5.5); PTGS1 (biochemical pActivity 4.69) -> RAZOXANE
LMNA (biochemical pActivity 4.95); RORC (biochemical pActivity 4.45); HPGD (biochemical pActivity 4.55) -> WAY-341684
LMNA (biochemical pActivity 4.95); RORC (biochemical pActivity 4.9); ALDH1A1 (biochemical pActivity 4.9) -> WAY-624529
LMNA (biochemical pActivity 4.95); TGR (biochemical pActivity 4.45) -> WAY-322510
LMNA (biochemical pActivity 4.95); THRB (biochemical pActivity 4.65); POLB (biochemical pActivity 4.25) -> PD233195
LMNA (biochemical pActivity 5.0) -> PARALDEHYDE
LMNA (biochemical pActivity 5.0) -> OCTISALATE
LMNA (biochemical pActivity 5.0) -> WAY-383133
LMNA (biochemical pActivity 5.0) -> WAY-632218
LMNA (biochemical pActivity 5.0) -> PD226564
LMNA (biochemical pActivity 5.0) -> PD228032
LMNA (biochemical pActivity 5.0) -> PD228761
LMNA (biochemical pActivity 5.0) -> PD232092
LMNA (biochemical pActivity 5.0); ABCB11 (cellular pActivity 5.01) -> LANOCONAZOLE
LMNA (biochemical pActivity 5.0); ALDH1A1 (biochemical pActivity 4.4); HPGD (biochemical pActivity 5.55) -> PD228418
LMNA (biochemical pActivity 5.0); AMPC (biochemical pActivity 5.85); ALDH1A1 (biochemical pActivity 4.95) -> ML140 Analog
LMNA (biochemical pActivity 5.0); APP (inhibitor) -> INOSITOL
LMNA (biochemical pActivity 5.0); MAPK1 (biochemical pActivity 4.45); AMPC (biochemical pActivity 6.25) -> PD232838
LMNA (biochemical pActivity 5.0); NPSR1 (biochemical pActivity 4.8); AMPC (biochemical pActivity 5.35) -> PD227804
LMNA (biochemical pActivity 5.0); RECQL (biochemical pActivity 4.5); KMT2A (biochemical pActivity 4.4) -> AN5676
LMNA (biochemical pActivity 5.0); RORC (biochemical pActivity 4.45); ALDH1A1 (biochemical pActivity 4.4) -> WAY-333617
LMNA (biochemical pActivity 5.0); TGR (biochemical pActivity 4.45) -> PD229121
LMNA (biochemical pActivity 5.0); TGR (biochemical pActivity 5.4) -> PD233546
LMNA (biochemical pActivity 5.05) -> Iodohippuric acid
LMNA (biochemical pActivity 5.05) -> WAY-387841
LMNA (biochemical pActivity 5.05) -> PD229017
LMNA (biochemical pActivity 5.05) -> PD231805
LMNA (biochemical pActivity 5.05); MAPT (biochemical pActivity 4.47); TGR (biochemical pActivity 7.0) -> PD231016
LMNA (biochemical pActivity 5.05); RORC (biochemical pActivity 4.7) -> PD229194
LMNA (biochemical pActivity 5.05); RORC (biochemical pActivity 4.9); STAT3 (cellular pActivity 5.35) -> PD231621
LMNA (biochemical pActivity 5.1) -> CHLORAMPHENICOL
LMNA (biochemical pActivity 5.1) -> VEGFR2-IN-2
